periodontal disease
Homo sapiens, Alliance of Genome Resources disease annotations

A mouth disease that is relating to or affecting the structures surrounding and supporting the teeth.

Identifier: DOID:3388
Synonyms: disease of supporting structures of teeth; parodontoses; parodontosis; periodontal diseases; periodontium disorder; pyorrhea alveolaris
Parent terms: is a mouth disease
Child terms with annotated genes: Kindler syndrome (3); peri-implant disease (5); gingival disease (9); Papillon-Lefevre disease (1); periodontitis (77); Periapical Diseases (10)
Evidence codes: IAGP association of genotype and phenotype; IEA electronic annotation; IEP expression pattern

Associated genes (19):
- IL21 (interleukin 21): marker via orthology, IEA based on Il21 (Rno)
- CX3CL1 (C-X3-C motif chemokine ligand 1): marker via orthology, IEA based on Cx3cl1 (Rno)
- CD80 (CD80 molecule): implicated via orthology, IEA based on Cd80 (Rno)
- CCL2 (C-C motif chemokine ligand 2): marker, IEP PMID:16101967
- PDGFB (platelet derived growth factor subunit B): marker via orthology, IEA based on Pdgfb (Rno)
- VEGFA (vascular endothelial growth factor A): marker via orthology, IEA based on Vegfa (Rno)
- IL16 (interleukin 16): marker via orthology, IEA based on Il16 (Rno)
- DSPP (dentin sialophosphoprotein): implicated via orthology, IEA based on Dspp (Mmu)
- IL7 (interleukin 7): marker via orthology, IEA based on Il7 (Rno)
- IL24 (interleukin 24): marker via orthology, IEA based on Il24 (Rno)
- IL6 (interleukin 6): implicated, IAGP PMID:19017034; IAGP PMID:17286759
- CCR2 (C-C motif chemokine receptor 2): marker, IEP PMID:16101967
- IL17A (interleukin 17A): marker via orthology, IEA based on Il17a (Rno)
- BRINP3 (BMP/retinoic acid inducible neural specific 3): marker, IEP PMID:25887438
- IL15 (interleukin 15): marker via orthology, IEA based on Il15 (Rno)
- CD40LG (CD40 ligand): marker via orthology, IEA based on Cd40lg (Rno)
- CCL7 (C-C motif chemokine ligand 7): marker, IEP PMID:20646081
- IL19 (interleukin 19): marker via orthology, IEA based on Il19 (Rno)
- TNFRSF11B (TNF receptor superfamily member 11b): marker via orthology, IEA based on Tnfrsf11b (Rno)

Further genes annotated to more specific terms (79):
- ADRB1 (adrenoceptor beta 1)
- AGER (advanced glycosylation end-product specific receptor)
- APP (amyloid beta precursor protein)
- C1R (complement C1r)
- C1S (complement C1s)
- CCR3 (C-C motif chemokine receptor 3)
- CD14 (CD14 molecule)
- CD274 (CD274 molecule)
- CIITA (class II major histocompatibility complex transactivator)
- CLDN1 (claudin 1)
- COL1A1 (collagen type I alpha 1 chain)
- CRP (C-reactive protein)
- CTSC (cathepsin C)
- CXCL12 (C-X-C motif chemokine ligand 12)
- CXCL2 (C-X-C motif chemokine ligand 2)
- CXCR2 (C-X-C motif chemokine receptor 2)
- CXCR4 (C-X-C motif chemokine receptor 4)
- CYP1A1 (cytochrome P450 family 1 subfamily A member 1)
- DAB2IP (DAB2 interacting protein)
- DSC1 (desmocollin 1)
- DSG1 (desmoglein 1)
- ELANE (elastase, neutrophil expressed)
- ESR1 (estrogen receptor 1)
- FERMT1 (FERM domain containing kindlin 1)
- FERMT2 (FERM domain containing kindlin 2)
- FERMT3 (FERM domain containing kindlin 3)
- FMOD (fibromodulin)
- GNRH1 (gonadotropin releasing hormone 1)
- GSTM1 (glutathione S-transferase mu 1)
- GSTT1 (glutathione S-transferase theta 1)
- HMGB1 (high mobility group box 1)
- IFNGR1 (interferon gamma receptor 1)
- IL10 (interleukin 10)
- IL1A (interleukin 1 alpha)
- IL1B (interleukin 1 beta)
- IL1R2 (interleukin 1 receptor type 2)
- IL1RN (interleukin 1 receptor antagonist)
- IL2 (interleukin 2)
- IL33 (interleukin 33)
- IL33R (interleukin 33 receptor)
- ITGB2 (integrin subunit beta 2)
- KCNK1 (potassium two pore domain channel subfamily K member 1)
- LBP (lipopolysaccharide binding protein)
- LTC4S (leukotriene C4 synthase)
- MET (MET proto-oncogene, receptor tyrosine kinase)
- MIR143 (microRNA 143)
- MIR155 (microRNA 155)
- MME (membrane metalloendopeptidase)
- MMP1 (matrix metallopeptidase 1)
- MMP13 (matrix metallopeptidase 13)
- MMP2 (matrix metallopeptidase 2)
- MMP3 (matrix metallopeptidase 3)
- MMP9 (matrix metallopeptidase 9)
- NAMPT (nicotinamide phosphoribosyltransferase)
- NES (nestin)
- NTRK1 (neurotrophic receptor tyrosine kinase 1)
- PDCD1 (programmed cell death 1)
- POSTN (periostin)
- PPARA (peroxisome proliferator activated receptor alpha)
- PPIA (peptidylprolyl isomerase A)
- PPP1CB (protein phosphatase 1 catalytic subunit beta)
- RAC2 (Rac family small GTPase 2)
- REST (RE1 silencing transcription factor)
- RIPK3 (receptor interacting serine/threonine kinase 3)
- SHOC2 (SHOC2 leucine rich repeat scaffold protein)
- SOD3 (superoxide dismutase 3)
- SOS1 (SOS Ras/Rac guanine nucleotide exchange factor 1)
- TBC1D2B (TBC1 domain family member 2B)
- TBX21 (T-box transcription factor 21)
- TLR2 (toll like receptor 2)
- TLR3 (toll like receptor 3)
- TLR4 (toll like receptor 4)
- TLR9 (toll like receptor 9)
- TNF (tumor necrosis factor)
- TREM1 (triggering receptor expressed on myeloid cells 1)
- VCAM1 (vascular cell adhesion molecule 1)
- VDR (vitamin D receptor)
- VIP (vasoactive intestinal peptide)
- ZNF862 (zinc finger protein 862)
